Organism: Homo sapiens
Source: Alliance of Genome Resources disease annotations
Evidence codes: IAGP association of genotype and phenotype

Associated genes (1):
- SACK1H (scaffolding CK1 anchoring protein H): implicated, IAGP

Disease: amelogenesis imperfecta type 3A
An amelogenesis imperfecta type 3 that has material basis in heterozygous mutation in the FAM83H gene on chromosome 8q24.
Identifier: DOID:0110055
Synonyms: ADHCAI; AI3A; amelogenesis imperfecta, hypocalcification type, autosomal dominant; amelogenesis imperfecta hypomineralization type; amelogenesis imperfecta type IIIA; FAM83H-related condition
Parent terms: is a autosomal dominant disease; is a amelogenesis imperfecta type 3
